Transcription factor: ZNF503 (zinc finger protein 503)
Species: Homo sapiens
Database: ChEA3 tissue library, hematopoietic
Content: genes co-expressed with the factor in samples of this tissue

Co-expressed genes (300):
LMNA, ADGRA2, BTN1A1, HTR7, ITGA7, APOBEC3AP1, HOXA11, TP53INP2, ZNF385A, ARHGEF10L, STAC3, LRRC38, CYP26A1, PRDX1, CACNA2D4, BCL3, BCL6, NAT14, SAMHD1, GRN, QSOX1, METRNL, LTK, RP11-5A19.5, PRLR,
RXFP2, PRR32, PHLDA1, FAM20C, RP11-143E21.1, S100A10, LGALS1, STX1A, B3GNT3, AHR, NSMCE3, PLD3, MYADM, GPR25, GAA, RP3-477M7.5, RP11-168J18.6, INPPL1, VIM, CCL23, TPPP3, DAZAP1, TSHZ3, RP11-100G15.7, KLF4,
ARTN, HOMER3, PLPPR2, IL13RA1, FLNA, LAMP1, LYZ, MIDN, FOSL2, CTSZ, AC055876.1, DPYSL3, MYO7A, SLC16A3, CDC50A, EXOC3L1, GRINA, RAB11FIP1, GAS7, RP11-1100L3.4, CITED4, MMP14, PPP1R9B, COL9A2, OSBPL5,
CCDC85B, CCR1, HDAC10, CD81, AHNAK, ATOH8, CES1, SEMA3F, CYB5R3, OAS3, ARHGDIA, BASP1, CST3, TRIB1, SHC1, FOXA2, ABR, RP11-815J4.7, SRPX, SDF4, GLYAT, ACADVL, FOXQ1, CCM2L, WAS,
CHMP4B, COL6A2, TP73, ABHD17A, MAN2B1, IQCJ-SCHIP1, CRIP1, LOXL1, SH3KBP1, IFI6, APOBR, IGFBP4, SLC38A12, PRL, PTGER4, KIFC2, TMEM158, VSIR, MMP2, DNER, CSTA, PLXNB2, BTG1, APLP2, PCBP4,
FZD2, PLEC, MID1IP1, HAS1, ABCD1, CHPF, ZFP36, SH3BP1, CEP170B, MEF2D, TNFRSF10B, UBTD1, FOSB, HEXB, FOXS1, TPPP, FRAT1, PRRX2, SIRPB3P, ELF4, PLEKHM2, AIFM3, LRP1, RAB5C, RCN3,
CRTAP, GPC3, GJD3, EFHD2, COL6A1, MCL1, SPI1, NPEPL1, ANXA2, CARD9, TBC1D9B, IRX3, PPDPF, LRP3, ENG, ZYX, NHERF2, CAPN2, NCOR2, CD70, ZDHHC1, SCPEP1, ZBTB47, STC2, SRGN,
DMXL2, ADRB2, MS4A14, CTSD, CENPB, KCNQ1, SNPH, RPS6KA4, PYGB, TIMP2, NRBP2, DLG4, HSD17B1P1, UNC93B1, AGRN, MS4A6E, HOXA5, IFFO2, HTRA1, CORO1B, NDRG2, VCAN, ARAP3, TPP1, LMF2,
NIBAN2, CAVIN3, SCARF2, RP11-295K3.1, PNPLA2, RNH1, AKIRIN2, SLC75A1, RFX8, TLR4, MBD6, GNAI2, VSTM2L, COL6A3, SECTM1, AGT, RAB11FIP5, RARA, PGAP6, TRIM3, ITGA5, ARL4C, TERT, LTB4R2, GOLGA8M,
HOXA9, SCUBE1, SLC38A10, PCOLCE, FZD8, ABLIM3, DVL1, MAP7D1, COL7A1, MXRA8, VASN, TRIM8, IRX2-DT, LILRB4, DUSP4, TYK2, FKBP10, HMGB1P3, SERINC2, ENTREP2, CACNA2D3, LAMC1, ENPP2, MRPS10P2, SCN4B,
RP11-578F21.10, TMEM170B, IQSEC2, ZCCHC24, PTP4A1, AP5B1, NCLN, HOXA10, ZMYND12, CD93, SIRPA, RP11-262D11.2, SPATA1, PRR12, PAPPA, HNRNPL, FOXP4, TFE3, STX11, RELT, PRSS36, MGAT1, MS4A6A, MPEG1, IFITM10,
RPL21P65, ATP6V0C, PGAM1, IRS2, ITGA3, PRR7, CHD3, TNFSF9, EFEMP2, G6PD, IER5L, ACTN4, PARP10, LRFN4, CFP, KLF6, CLASRP, OGFR, ATXN7L3, COL16A1, TSPAN4, CBARP, ARHGEF40, NSMF, TBC1D2
